Organism: Homo sapiens
Source: Enrichr library DisGeNET
Set type: genes associated with a disease
Resource: https://www.disgenet.org

Genes (136):
- ABCA12 (ATP binding cassette subfamily A member 12)
- ABCB11 (ATP binding cassette subfamily B member 11)
- ABCB4 (ATP binding cassette subfamily B member 4)
- ACKR3 (atypical chemokine receptor 3)
- ADA (adenosine deaminase)
- ADRA1A (adrenoceptor alpha 1A)
- ADRA2B (adrenoceptor alpha 2B)
- AHSA1 (activator of HSP90 ATPase activity 1)
- AIMP2 (aminoacyl tRNA synthetase complex interacting multifunctional protein 2)
- ALOX12B (arachidonate 12-lipoxygenase, 12R type)
- ALOXE3 (arachidonate epidermal lipoxygenase 3)
- APOC1 (apolipoprotein C1)
- AQP5 (aquaporin 5)
- ATP2A2 (ATPase sarcoplasmic/endoplasmic reticulum Ca2+ transporting 2)
- ATP7B (ATPase copper transporting beta)
- ATP8B1 (ATPase phospholipid transporting 8B1)
- BAAT (bile acid-CoA:amino acid N-acyltransferase)
- BCL11B (BCL11 transcription factor B)
- BRS3 (bombesin receptor subtype 3)
- CARD14 (caspase recruitment domain family member 14)
- CD177 (CD177 molecule)
- CD28 (CD28 molecule)
- CD59 (CD59 molecule (CD59 blood group))
- CD63 (CD63 molecule)
- CDSN (corneodesmosin)
- CERS3 (ceramide synthase 3)
- CFTR (CF transmembrane conductance regulator)
- CHD7 (chromodomain helicase DNA binding protein 7)
- COL7A1 (collagen type VII alpha 1 chain)
- CRK (CRK proto-oncogene, adaptor protein)
- CTLA4 (cytotoxic T-lymphocyte associated protein 4)
- CX3CL1 (C-X3-C motif chemokine ligand 1)
- CXCL8 (C-X-C motif chemokine ligand 8)
- CXCR6 (C-X-C motif chemokine receptor 6)
- CYP4F22 (cytochrome P450 family 4 subfamily F member 22)
- CYP7B1 (cytochrome P450 family 7 subfamily B member 1)
- DCDC2 (doublecortin domain containing 2)
- DCLRE1C (DNA cross-link repair 1C)
- DNASE1L3 (deoxyribonuclease 1L3)
- DSG4 (desmoglein 4)
- EBI3 (Epstein-Barr virus induced 3)
- ECE1 (endothelin converting enzyme 1)
- EDN1 (endothelin 1)
- EDNRA (endothelin receptor type A)
- EGFR (epidermal growth factor receptor)
- EPHX1 (epoxide hydrolase 1)
- EPOR (erythropoietin receptor)
- F2RL1 (F2R like trypsin receptor 1)
- FECH (ferrochelatase)
- FH (fumarate hydratase)
- GGTLC1 (gamma-glutamyltransferase light chain 1)
- GPBAR1 (G protein-coupled bile acid receptor 1)
- GPR42 (G protein-coupled receptor 42)
- GPT (glutamic--pyruvic transaminase)
- GRAP2 (GRB2 related adaptor protein 2)
- GREM2 (gremlin 2, DAN family BMP antagonist)
- GRPR (gastrin releasing peptide receptor)
- HLA-DRA (major histocompatibility complex, class II, DR alpha)
- HRH1 (histamine receptor H1)
- HRH4 (histamine receptor H4)
- HTR7 (5-hydroxytryptamine receptor 7)
- IL12A (interleukin 12A)
- IL12RB1 (interleukin 12 receptor subunit beta 1)
- IL13 (interleukin 13)
- IL18R1 (interleukin 18 receptor 1)
- IL1B (interleukin 1 beta)
- IL2RG (interleukin 2 receptor subunit gamma)
- IL31 (interleukin 31)
- IL31RA (interleukin 31 receptor A)
- IL33 (interleukin 33)
- IL7R (interleukin 7 receptor)
- IRF5 (interferon regulatory factor 5)
- JAK2 (Janus kinase 2)
- KIT (KIT proto-oncogene, receptor tyrosine kinase)
- KLK5 (kallikrein related peptidase 5)
- KLK7 (kallikrein related peptidase 7)
- LBR (lamin B receptor)
- LIG4 (DNA ligase 4)
- LIPN (lipase family member N)
- LOC102724197 (inactive glutathione hydrolase 2)
- LPAR2 (lysophosphatidic acid receptor 2)
- MAPK1 (mitogen-activated protein kinase 1)
- MAPK14 (mitogen-activated protein kinase 14)
- MAPK3 (mitogen-activated protein kinase 3)
- MMEL1 (membrane metalloendopeptidase like 1)
- MMP1 (matrix metallopeptidase 1)
- MPL (MPL proto-oncogene, thrombopoietin receptor)
- MTOR (mechanistic target of rapamycin kinase)
- MVK (mevalonate kinase)
- MYO5B (myosin VB)
- NGF (nerve growth factor)
- NIPAL4 (NIPA like domain containing 4)
- NLRC4 (NLR family CARD domain containing 4)
- NLRP3 (NLR family pyrin domain containing 3)
- NR1D2 (nuclear receptor subfamily 1 group D member 2)
- NR1I2 (nuclear receptor subfamily 1 group I member 2)
- OPRM1 (opioid receptor mu 1)
- OSM (oncostatin M)
- OSMR (oncostatin M receptor)
- PDGFRA (platelet derived growth factor receptor alpha)
- PEPD (peptidase D)
- PKP1 (plakophilin 1)
- PMVK (phosphomevalonate kinase)
- PNPLA1 (patatin like domain 1, omega-hydroxyceramide transacylase)
- PNPLA3 (patatin like domain 3, 1-acylglycerol-3-phosphate O-acyltransferase)
- POLDIP2 (DNA polymerase delta interacting protein 2)
- POU2AF1 (POU class 2 homeobox associating factor 1)
- PTPN3 (protein tyrosine phosphatase non-receptor type 3)
- RAG1 (recombination activating 1)
- RAG2 (recombination activating 2)
- RMRP (RNA component of mitochondrial RNA processing endoribonuclease)
- RNF19A (ring finger protein 19A, RBR E3 ubiquitin protein ligase)
- SCN11A (sodium voltage-gated channel alpha subunit 11)
- SCN9A (sodium voltage-gated channel alpha subunit 9)
- SEMA3A (semaphorin 3A)
- SPIB (Spi-B transcription factor)
- SPRR3 (small proline rich protein 3)
- SSTR4 (somatostatin receptor 4)
- STAT3 (signal transducer and activator of transcription 3)
- STX3 (syntaxin 3)
- SULT2B1 (sulfotransferase family 2B member 1)
- TAC1 (tachykinin precursor 1)
- TGM1 (transglutaminase 1)
- THPO (thrombopoietin)
- TJP2 (tight junction protein 2)
- TNFRSF1B (TNF receptor superfamily member 1B)
- TNFSF15 (TNF superfamily member 15)
- TNPO3 (transportin 3)
- TPSAB1 (tryptase alpha/beta 1)
- TRPA1 (transient receptor potential cation channel subfamily A member 1)
- TRPV1 (transient receptor potential cation channel subfamily V member 1)
- TRPV3 (transient receptor potential cation channel subfamily V member 3)
- TRPV4 (transient receptor potential cation channel subfamily V member 4)
- UBE2K (ubiquitin conjugating enzyme E2 K)
- UBE2S (ubiquitin conjugating enzyme E2 S)
- VEGFA (vascular endothelial growth factor A)

Gene set: Pruritus
